Organism: Homo sapiens
Source: Harmonizome dataset DISEASES Text-mining Gene-Disease Association Evidence Scores
Set type: disease
Association: gene-disease associations from automated text-mining of biomedical literature
Measurement: association by text-mining

Genes (47):
- TNF (tumor necrosis factor)
- TCERG1 (transcription elongation regulator 1)
- GPX5 (glutathione peroxidase 5)
- GPX4 (glutathione peroxidase 4)
- GPX1 (glutathione peroxidase 1)
- CAT (catalase)
- IL18R1 (interleukin 18 receptor 1)
- HSPA1L (heat shock protein family A (Hsp70) member 1 like)
- CARD8 (caspase recruitment domain family member 8)
- SOD2 (superoxide dismutase 2)
- GGT2P (gamma-glutamyltransferase 2, pseudogene)
- TGFB1 (transforming growth factor beta 1)
- CXCL8 (C-X-C motif chemokine ligand 8)
- IL6 (interleukin 6)
- RASSF1 (Ras association domain family member 1)
- TFRC (transferrin receptor)
- FN1 (fibronectin 1)
- SIX1 (SIX homeobox 1)
- MIR222 (microRNA 222)
- BANF1 (barrier to autointegration nuclear assembly factor 1)
- RER1 (retention in endoplasmic reticulum sorting receptor 1)
- IL1A (interleukin 1 alpha)
- GART (phosphoribosylglycinamide formyltransferase, phosphoribosylglycinamide synthetase, phosphoribosylaminoimidazole synthetase)
- HLA-DPB1 (major histocompatibility complex, class II, DP beta 1)
- GGT1 (gamma-glutamyltransferase 1)
- IL1B (interleukin 1 beta)
- ITGA2 (integrin subunit alpha 2)
- ICAM3 (intercellular adhesion molecule 3)
- CCL2 (C-C motif chemokine ligand 2)
- OGG1 (8-oxoguanine DNA glycosylase)
- MIR146A (microRNA 146a)
- FTL (ferritin light chain)
- FTH1 (ferritin heavy chain 1)
- SCGB1A1 (secretoglobin family 1A member 1)
- CDKN2A (cyclin dependent kinase inhibitor 2A)
- SMUG1 (single-strand-selective monofunctional uracil-DNA glycosylase 1)
- HCRT (hypocretin neuropeptide precursor)
- GAL (galanin and GMAP prepropeptide)
- HSPA4 (heat shock protein family A (Hsp70) member 4)
- SELE (selectin E)
- NFAT5 (nuclear factor of activated T cells 5)
- NLRP3 (NLR family pyrin domain containing 3)
- IL7R (interleukin 7 receptor)
- GSTA3 (glutathione S-transferase alpha 3)
- GSTA2 (glutathione S-transferase alpha 2)
- GSTA4 (glutathione S-transferase alpha 4)
- GSTA1 (glutathione S-transferase alpha 1)

Gene set: anthracosis
